Organism: Homo sapiens
Source: Harmonizome dataset Reactome Pathways 2024
Set type: pathway
Association: protein-pathway associations from curated pathways
Measurement: association by literature curation

Genes (46):
ADRM1, AGMAT, AMD1, AZIN1, AZIN2, NQO1, OAZ1, OAZ2, OAZ3, ODC1, PAOX, PSMA1, PSMA2, PSMA3, PSMA4, PSMA5, PSMA6, PSMA7, PSMB1, PSMB2, PSMB3, PSMB4, PSMB5, PSMB6, PSMB7,
PSMC1, PSMC2, PSMC3, PSMC4, PSMC5, PSMC6, PSMD1, PSMD11, PSMD12, PSMD13, PSMD14, PSMD2, PSMD3, PSMD6, PSMD7, PSMD8, SAT1, SEM1, SMOX, SMS, SRM

Gene list: Metabolism of polyamines
Link: https://reactome.org/PathwayBrowser/#/R-HSA-351202
